# Combined D-2- and L-2-hydroxyglutaric aciduria

Organism: Homo sapiens
Source: DisGeNET, curated associations
Class: Disease or Syndrome

Associated genes (4):
- SLC25A1 (solute carrier family 25 member 1): score 0.72; CTD, GENOMICS_ENGLAND, ORPHANET, UNIPROT; 8 papers
- L2HGDH (L-2-hydroxyglutarate dehydrogenase): score 0.70; CTD, GENOMICS_ENGLAND; 3 papers
- D2HGDH (D-2-hydroxyglutarate dehydrogenase): score 0.66; CTD, GENOMICS_ENGLAND; 1 papers
- IDH2 (isocitrate dehydrogenase (NADP(+)) 2): score 0.45; CTD; 1 papers

UMLS: C2746066
